Organism: Homo sapiens
Source: Enrichr library Rummagene signatures
Set type: gene sets mined from supplementary tables of open-access papers
Resource: https://rummagene.com/

Labelled up (611):
AAMP, AASDH, AASS, ABCB1, ABHD14B, ABHD17B, ABRAXAS1, ACAD11, ACAP1, ACCS, ACSS1, ADA, ADAM28, ADAT2, ADCY3, ADGRE2, ADGRE5, ADGRG1, ADGRG6, ADPRM, AIF1, AKR1C1, AKR1C2, AKR1C3, AKR1C4,
ALCAM, ALDH16A1, AMT, ANGPT1, ANKRD26, ANKRD28, APEX1, AREG, ARHGDIB, ARHGEF17, ARL6IP4, ARMC8, ARMH1, ARPC3, ASPH, ATF6B, ATG16L2, ATP5MC2, ATP8B4, ATXN10, AVP, BAALC, BABAM1, BCL11A, BDH2,
BEX1, BEX2, BEX3, BIVM, BLMH, BTF3, BTG2, BTK, C1QTNF4, C1RL, CALCOCO2, CALHM6, CAMK1D, CARD19, CASP4, CASP5, CAT, CAVIN2, CCDC14, CCDC171, CCDC175, CCDC88A, CCNB1IP1, CD200, CD34,
CD69, CD74, CDC26, CDK5RAP3, CDK6, CEP290, CEP43, CFAP68, CFH, CFLAR, CHID1, CHMP1B, CHMP2A, CHMP5, CHST12, CHST13, CIRBP, CKAP2, CLEC11A, CLEC9A, CLK1, CMBL, CNOT2, CNPY3, COL5A1,
COMMD6, COMT, CORO1A, COX7A2L, CPXM1, CREB3L4, CRTAP, CRYGD, CSF3R, CSRP1, CTBP2, CUEDC2, CYTH4, CYTL1, DACH1, DAD1, DALRD3, DAPK1, DDAH2, DDIT4, DDX1, DENND3, DGLUCY, DIPK1B, DNAJC4,
DPH5, DPM3, DPPA4, DPYD, DUSP1, DUSP2, DYNC1I2, DYNC2I1, DYNLRB1, DYNLT5, EAPP, EBPL, EDF1, EEF1A1, EEF1A1P5, EEF1B2, EEF1D, EEF1G, EEF2, EFCAB14, EIF1, EIF1AX, EIF1AY, EIF2D, EIF2S3,
EIF2S3B, EIF3E, EIF3F, EIF3G, EIF3L, EIF3M, EIF4A2, ELMO1, ERCC1, ERICH1, ERMP1, EXOC1, FAM117A, FAM216A, FAM32A, FAM8A1, FAU, FIS1, FLT3, FNDC3A, FOS, FOSB, FOXN3, FOXO3, FRG1,
FRMD4B, FXYD5, GADD45A, GFI1B, GLUL, GMFG, GMPR2, GNAI1, GNAS, GON4L, GP1BB, GPSM2, GSE1, H1-2, H1-3, H2AC20, H2AC4, H2AC8, H2BC5, H3-3A, H3-5, HAUS4, HCST, HDAC7, HDAC8,
HEMGN, HHEX, HLA-DRB1, HLA-DRB3, HLA-DRB4, HLA-DRB5, HMGB1, HMGN2, HNRNPA1, HNRNPA1L2, HNRNPA1L3, HNRNPH3, HOXA5, HPS4, HSBP1, HSD17B11, HSH2D, HTR1F, HTRA2, ID1, IER2, IGBP1, IGBP1C, IGFBP7, IGLL1,
IGLL5, IL1B, IMPDH2, ING4, INPP5D, IQCJ-SCHIP1, IQGAP2, ITM2C, JAKMIP2, JUN, JUP, KDELR1, KDM5B, KHDRBS1, KIAA0319L, KIAA1143, KIT, KLF10, KRTCAP2, LAIR1, LAIR2, LAPTM4A, LAPTM4B, LGALS3BP, LILRA1,
LILRA2, LILRA3, LILRA4, LILRA6, LILRB1, LILRB2, LILRB5, LIMS1, LMO2, LMO4, LOX, LPCAT4, LPIN1, LRRC41, LRRC75A, LST1, LTA4H, LTBP3, LXN, LY75, LY75-CD302, LYL1, MAN1A1, MAN2A2, MAN2C1,
MAP3K8, MAP4K2, MAP7, MBD4, MDK, ME3, MECOM, MEF2C, METAP2, MGMT, MMP28, MMRN1, MOGS, MRPL10, MRPL16, MRPS18B, MRPS33, MSI2, MT-ATP6, MT-ATP8, MT-CO3, MT-CYB, MT-ND1, MT-ND2, MT-ND3,
MT-ND4, MTF2, MTIF2, MYADM, MYB, MYCT1, MYL6B, MYLIP, MYO15B, MYO5C, MZB1, MZT2A, MZT2B, NAALADL1, NAP1L1, NBEAL1, NDUFA13, NDUFA5, NDUFC1, NDUFS4, NEK3, NFE2, NFKBIA, NFKBIZ, NHSL2,
NISCH, NLE1, NOB1, NOP53, NPDC1, NPHP3, NPM2, NPR3, NR4A1, NREP, NSA2, NSMCE1, NSRP1, NUB1, NUCB2, NUDT1, OBSL1, ODF2L, OGT, ORAI3, P2RX1, PABPC1, PABPC1L, PABPC3, PARN,
PAWR, PBX1, PBXIP1, PCBD1, PCYOX1L, PDE6G, PECAM1, PET100, PFDN4, PFDN5, PHB2, PHF11, PHF14, PIEZO1, PIH1D1, PIK3R1, PLAC8, PLIN3, PNISR, PNRC1, POLR3D, POLR3GL, PPP1R10, PPP2R1A, PPWD1,
PRAM1, PRDX2, PRKCSH, PROM1, PRPF6, PRPF8, PRR13, PRSS57, PSMB4, PSME1, PSMG4, PTGER4, PTK2B, PTPRCAP, PTPRD, PURB, PYCARD, QTRT1, RAB37, RAB4A, RABGAP1, RACK1, RALBP1, RAP1B, RAP1BL,
RASGRP2, RBBP6, RBIS, RBM14, RBM14-RBM4, RBM5, RBPMS, REC8, REXO4, REXO5, RGS2, RIMKLB, RNF130, RNF167, RNF220, RNF8, RNPC3, RPL10A, RPL11, RPL12, RPL13, RPL13A, RPL14, RPL15, RPL17,
RPL18, RPL18A, RPL19, RPL21, RPL22, RPL23, RPL23A, RPL24, RPL26, RPL26L1, RPL27A, RPL28, RPL29, RPL3, RPL31, RPL32, RPL34, RPL35A, RPL36, RPL36A, RPL37, RPL37A, RPL37AP8, RPL38, RPL39,
RPL5, RPL6, RPL7, RPL7A, RPL8, RPL9, RPLP0, RPLP0P6, RPLP1, RPN2, RPS10, RPS11, RPS12, RPS13, RPS14, RPS15, RPS15A, RPS17, RPS18, RPS19, RPS2, RPS20, RPS21, RPS23, RPS24,
RPS25, RPS27, RPS27A, RPS28, RPS29, RPS3, RPS3A, RPS4X, RPS5, RPS6, RPS7, RPS8, RPS9, RPSA, RPSA2, RSBN1, RTCB, RXRB, SAFB2, SARNP, SCHIP1, SCN9A, SDCCAG8, SEC63, SELL,
SERPINB1, SERPINB6, SERPING1, SH2B1, SIRAL2, SLA, SLC12A7, SLC17A9, SLC23A1, SLC25A29, SLC40A1, SLU7, SMARCA2, SMIM24, SMIM26, SND1, SNRNP70, SNX17, SNX3, SOX4, SPATA20, SPINK2, SPNS3, SRP14, SRSF6,
SSBP2, SSR2, ST13, ST13P4, ST13P5, ST8SIA6, STMP1, SUGT1, SYF2, SYNGR1, SYT1, SYTL1, SYVN1, TAF11, TAF1D, TARBP1, TBC1D10C, TBCA, TCAF1, TCEANC2, TCF4, TCF7L2, TEC, TFDP2, TFPI,
TIE1, TK2, TLE4, TM7SF3, TMC6, TNFAIP2, TNK2, TOMM7, TOX, TPT1, TPT1P8, TRA2A, TRAP1, TRAPPC6A, TSC22D1, TSC22D3, TSPAN2, TSPAN32, TTLL3, UBA7, UBB, UBE2J1, UBE2L6, UCKL1, UFC1,
UPF2, UQCRB, USP11, UXT, VAMP5, VAMP8, VDAC2, VEZF1, VGLL4, VPS51, WBP1, WDFY4, WDR49, WDR54, WDR70, XAF1, XBP1, XPNPEP1, YBX3, YIPF3, YY1AP1, ZC3H6, ZEB2, ZFP36, ZFP36L2,
ZKSCAN1, ZMAT1, ZMYND8, ZNF276, ZNF326, ZNF428, ZNF496, ZNF521, ZNF711, ZSCAN18, ZSCAN30

Gene set: PMC9868212-CTM2-13-e1175-s006.xlsx-TableS7-Table S7 Up-regulated Genes Of HSCs In CB Naïve Compared With CB Stimulated
Study: PMC9868212
